# Exfoliative ichthyosis ORPHA:289586

Organism: Homo sapiens
Source: Enrichr library Orphanet Augmented 2021
Set type: genes associated with a disease
Resource: http://www.orphadata.org/

Genes (100):
- LY96 (lymphocyte antigen 96)
- CARD16 (caspase recruitment domain family member 16)
- CD86 (CD86 molecule)
- TYMP (thymidine phosphorylase)
- IFIH1 (interferon induced with helicase C domain 1)
- CARD6 (caspase recruitment domain family member 6)
- MNDA (myeloid cell nuclear differentiation antigen)
- OASL (2'-5'-oligoadenylate synthetase like)
- CRYBG1 (crystallin beta-gamma domain containing 1)
- CASP4 (caspase 4)
- FOLR3 (folate receptor gamma)
- SERPINB8 (serpin family B member 8)
- CD300C (CD300c molecule)
- RIPK3 (receptor interacting serine/threonine kinase 3)
- CLEC12A (C-type lectin domain family 12 member A)
- AQP9 (aquaporin 9)
- CD300LB (CD300 molecule like family member b)
- PLB1 (phospholipase B1)
- TLR2 (toll like receptor 2)
- DDX60L (DExD/H-box 60 like)
- SIRPB2 (signal regulatory protein beta 2)
- LSP1 (lymphocyte specific protein 1)
- IL6R (interleukin 6 receptor)
- CAPG (capping actin protein, gelsolin like)
- CCR1 (C-C motif chemokine receptor 1)
- RTP4 (receptor transporter protein 4)
- PLAUR (plasminogen activator, urokinase receptor)
- B2M (beta-2-microglobulin)
- PHF11 (PHD finger protein 11)
- OAS1 (2'-5'-oligoadenylate synthetase 1)
- DHRS9 (dehydrogenase/reductase 9)
- TLR1 (toll like receptor 1)
- PTGER4 (prostaglandin E receptor 4)
- BCL2A1 (BCL2 related protein A1)
- TNFSF10 (TNF superfamily member 10)
- DAPP1 (dual adaptor of phosphotyrosine and 3-phosphoinositides 1)
- TAPBPL (TAP binding protein like)
- SAMD9 (sterile alpha motif domain containing 9)
- HCAR2 (hydroxycarboxylic acid receptor 2)
- MARCO (macrophage receptor with collagenous structure)
- S100A8 (S100 calcium binding protein A8)
- GBP3 (guanylate binding protein 3)
- MFSD1 (major facilitator superfamily domain containing 1)
- IL1B (interleukin 1 beta)
- CSTA (cystatin A)
- SLC2A9 (solute carrier family 2 member 9)
- TLR8 (toll like receptor 8)
- IL10RB (interleukin 10 receptor subunit beta)
- CD68 (CD68 molecule)
- SLC31A2 (solute carrier family 31 member 2)
- TRIM34 (tripartite motif containing 34)
- VSIR (V-set immunoregulatory receptor)
- IFI30 (IFI30 lysosomal thiol reductase)
- PTAFR (platelet activating factor receptor)
- MR1 (major histocompatibility complex, class I-related)
- IL1RN (interleukin 1 receptor antagonist)
- ARHGDIB (Rho GDP dissociation inhibitor beta)
- GNA15 (G protein subunit alpha 15)
- NCF2 (neutrophil cytosolic factor 2)
- PYCARD (PYD and CARD domain containing)
- SP110 (SP110 nuclear body protein)
- RAC2 (Rac family small GTPase 2)
- OAS2 (2'-5'-oligoadenylate synthetase 2)
- TRIM21 (tripartite motif containing 21)
- PSMB8 (proteasome 20S subunit beta 8)
- IL17RA (interleukin 17 receptor A)
- NMI (N-myc and STAT interactor)
- TMEM154 (transmembrane protein 154)
- GLIPR1 (GLI pathogenesis related 1)
- TREM1 (triggering receptor expressed on myeloid cells 1)
- TRIM38 (tripartite motif containing 38)
- NOD2 (nucleotide binding oligomerization domain containing 2)
- ALOX5AP (arachidonate 5-lipoxygenase activating protein)
- OSTF1 (osteoclast stimulating factor 1)
- GBP2 (guanylate binding protein 2)
- CASP1 (caspase 1)
- SQOR (sulfide quinone oxidoreductase)
- PTPRE (protein tyrosine phosphatase receptor type E)
- IFNGR1 (interferon gamma receptor 1)
- HCAR3 (hydroxycarboxylic acid receptor 3)
- S100A12 (S100 calcium binding protein A12)
- FCER1G (Fc epsilon receptor Ig)
- CTSS (cathepsin S)
- SAMD9L (sterile alpha motif domain containing 9 like)
- IL1R2 (interleukin 1 receptor type 2)
- CTBS (chitobiase)
- S100A9 (S100 calcium binding protein A9)
- SP100 (SP100 nuclear body protein)
- CXCL8 (C-X-C motif chemokine ligand 8)
- NFKB1 (nuclear factor kappa B subunit 1)
- STX11 (syntaxin 11)
- MYD88 (MYD88 innate immune signal transduction adaptor)
- CD44 (CD44 molecule (IN blood group))
- PARP9 (poly(ADP-ribose) polymerase family member 9)
- ARPC2 (actin related protein 2/3 complex subunit 2)
- CD300LF (CD300 molecule like family member f)
- MLKL (mixed lineage kinase domain like pseudokinase)
- LIPN (lipase family member N)
- CLEC4A (C-type lectin domain family 4 member A)
- SERPINB2 (serpin family B member 2)
